Organism: Drosophila melanogaster
Source: FlyEnrichr library GO Biological Process GeneRIF
Set type: genes linked to the term through PubMed papers that mention both

Genes (15):
- AGO1 (Argonaute-1)
- Nbr (Nibbler)
- Hsp70Aa (Heat shock protein 70 Aa)
- Taf11 (TBP-associated factor 11)
- Sxl (Sex lethal)
- aub (aubergine)
- Tgs1 (Trimethylguanosine synthase 1)
- SmD1 (Small ribonucleoprotein particle protein SmD1)
- Hsp83 (Heat shock protein 83)
- AGO3 (Argonaute 3)
- krimp (krimper)
- spag (spaghetti)
- Unr (Upstream of N-ras)
- Gem3 (Gemin 3)
- icln (icln)

Gene set: ribonucleoprotein complex assembly (GO:0022618)
